Organism: Homo sapiens
Source: Enrichr library Rare Diseases GeneRIF Gene Lists
Set type: genes associated with a disease
Resource: https://www.ncbi.nlm.nih.gov/gene/about-generif

Genes (236):
HMGB1 CDH11 RETN MMP9 BLK PTEN IL13RA2 PDCD1 POLR3A HLA-DRB1 EDN1 RUVBL1 TLR2 HBEGF S100A8 FCGR3A ACE IL4 IL33 CTSV CD19 XRCC1 PTPN22 TGFA TGFB1
TNFSF9 FCGR3B GDF15 TNFSF12 IL12A FAS HLA-B NOTCH4 IFNG IRF8 SMAD1 HSPA4 ICOSLG COL1A1 IRF5 MTHFR ITGB8 XCL1 CXCL12 MMP7 IL6 CD58 TSLP NGF TNFSF10
CXCR4 FAM167A UBE2L3 HLA-DRB5 HIF1A CCL18 IL18BP HLA-DQB1 IL21R VEGFA PLA2G7 IFI16 IL22 NTF3 TNFSF4 IL23R CFH CDK6 TNFSF13 SPAG9 HLA-DPB1 TRPM8 SDC1 HLA-G RXFP1
FBN1 PTGS2 HDAC5 CD163 EXOSC10 CX3CL1 CRP EDNRA LOX TGFBR1 EGFL7 TIMP4 SELE IL13 TRB S100A7 TLR9 IL2 CCN2 CD22 CD244 IRAK1 UTS2 TNFRSF4 IL4R
CCL21 GRN MIF AIF1 RUVBL2 NAT2 FCGR2B ITGAX IL10RB TAP1 ADIPOQ HLA-DQA1 TRAF6 C3 KDM6B EBI3 MS4A1 S100A9 LTA CD81 CXCL8 IRF7 TREM1 ICOS SPARC
SPP1 CCL2 XRCC4 CTNNB1 IL10 CENPB COL1A2 LGALS1 PDGFRB FGF2 CCN3 IGFBP3 IL1A MIR21 SELP TOP1 GATA3 IL9 CCR2 KIR2DS2 FOXP3 EGR1 TLR4 PTX3 WRN
DSG2 CD69 ICAM1 MMP12 SERPINE1 TNF IGF1 TNC SOD3 SSTR2 TNFSF15 KCNA5 CCL7 ACVRL1 CD24 PDGFRA ENG SELL CR2 TNFAIP3 RRP9 CD48 KL IL21 TRBV3-1
POLR3D RCN1 CYP2D6 BANK1 CCL23 IL1RN NPPB CTLA4 CXCL16 COMP CD226 HAVCR2 CXCL5 RCN3 FGL2 FCGR2A TGFB2 IL20 TNNT2 TRBV20-1 FLI1 NLRP3 NOS3 AGTR1 NFKB1
CTSG STAT4 TIMP1 ENHO CENPA CXCL10 ABL1 CD274 PPARG ITGAM CASP3 KIR2DS1 EDNRB PEPD MECP2 MMP1 CD36 IL1B BDNF TNFRSF1B APLNR PLCL2 APCS TAP2 BSG
NR1H3 NR1H2 TNPO3 MUC1 IL17A BPI LEPR LEP IL1R1 CTSB MIR30B

Gene list: Diffuse scleroderma
